Gene list: Variola virus serine protease inhibitor-like protein (gene: C2L)
Species: Homo sapiens
Database: Enrichr library Virus-Host PPI P-HIPSTer 2020
Set type: human proteins that interact, or are predicted to interact, with a virus or viral protein
Resource: http://phipster.org/

Genes (52):
KLK2, STAT1, VCAM1, YWHAG, PFAS, SERPINB3, SFN, DTX3, EZR, APP, SERPINA12, HSPA4, B2M, YWHAB, YWHAQ, EP300, HSPA5, CTNNB1, GRB2, YWHAZ, HSP90AA1, RAD23B, F10, YWHAE, SERPINA7,
PRSS3P2, BAG3, SERPINF1, LPA, VARS1, ARRB2, SRC, SERPINE2, SERPINB4, CDK2, ABL1, DIAPH1, HSPA8, YWHAH, FYN, SUMO2, FN1, SERPINA9, ATM, PLAU, HSP90AB1, EGFR, SERPIND1, UBC, NPM1,
SERPINB1, SRPK2
